# positive regulation of mitotic spindle pole body separation

Organism: Saccharomyces cerevisiae S288C
Source: Gene Ontology annotations
Aspect: biological process
Evidence codes: IGI genetic interaction; IMP mutant phenotype

Any process that increases the rate, frequency or extent of the process involving the release of duplicated mitotic spindle pole bodies (SPBs) and their migration away from each other within the nuclear membrane.

Genes annotated directly (7):
- CDC28 (cyclin-dependent serine/threonine-protein kinase CDC28): involved in, IGI with KIP1 PMID:16688214; IGI with CIN8 PMID:16688214; IGI with ASE1 PMID:16688214; IMP PMID:16688214; 1 more
- CDC5 (polo kinase CDC5): involved in, IGI with CDC28 PMID:18500339; IGI with CDC34 PMID:18500339; IGI with ACM1 PMID:18500339; IMP PMID:18500339
- CLB1 (B-type cyclin CLB1): involved in, IGI with CLB3 PMID:1387566; IGI with CLB4 PMID:1387566; IGI with CLB2 PMID:1387566
- CLB2 (B-type cyclin CLB2): involved in, IGI with CLB3 PMID:1387566; IGI with CLB1 PMID:1387566; IGI with CLB4 PMID:1387566
- CLB3 (B-type cyclin CLB3): involved in, IGI with CLB4 PMID:11438663; IGI with CLB5 PMID:11438663; IGI with CLB1 PMID:1387566; IGI with CLB4 PMID:1387566; 4 more
- CLB4 (B-type cyclin CLB4): involved in, IGI with CLB3 PMID:11438663; IGI with CLB5 PMID:11438663; IGI with CLB3 PMID:1387566; IGI with CLB1 PMID:1387566; 4 more
- CLB5 (B-type cyclin CLB5): involved in, IGI with CLB3 PMID:11438663; IGI with CLB4 PMID:11438663; IGI with CLB3 PMID:16688214; IGI with CLB4 PMID:16688214; 1 more

Identifier: GO:0010696
Synonyms: positive regulation of SPB separation
Parent terms: is a regulation of mitotic spindle pole body separation; is a positive regulation of cell cycle process
Regulates: positively regulates initial mitotic spindle pole body separation
